HSD11B1L (Homo sapiens): relations recorded in curated interaction databases

HSD11B1L interacts with COPS5 (IntAct/BioGRID) [PMID 21145461]; RIGI (BioGRID) [PMID 32513696].